microRNA set: lysosome (GO:0005764)
Species: Mus musculus
Database: miEAA, GO Annotations indirect mature

microRNAs (309):
mmu-miR-361-5p, mmu-miR-344d-3p, mmu-miR-883b-3p, mmu-miR-206-3p, mmu-miR-412-3p, mmu-miR-3098-3p, mmu-miR-106a-5p, mmu-miR-453, mmu-miR-346-5p, mmu-miR-449c-5p, mmu-miR-684, mmu-miR-1198-5p, mmu-miR-3062-5p, mmu-miR-3108-5p, mmu-miR-181a-5p, mmu-miR-3092-3p, mmu-miR-3072-3p, mmu-miR-15b-5p, mmu-miR-223-3p, mmu-miR-758-3p, mmu-miR-344e-3p, mmu-miR-3089-3p, mmu-miR-149-5p, mmu-miR-1843b-5p, mmu-miR-7a-5p,
mmu-miR-451a, mmu-miR-466k, mmu-miR-759, mmu-miR-205-5p, mmu-miR-221-3p, mmu-miR-129-2-3p, mmu-miR-324-3p, mmu-miR-497a-5p, mmu-miR-1195, mmu-miR-532-3p, mmu-let-7f-5p, mmu-miR-682, mmu-miR-130b-3p, mmu-miR-1946b, mmu-miR-105, mmu-miR-3093-5p, mmu-let-7d-5p, mmu-miR-1941-5p, mmu-miR-320-3p, mmu-miR-5135, mmu-miR-694, mmu-miR-183-5p, mmu-miR-295-3p, mmu-miR-761, mmu-miR-3074-2-3p,
mmu-miR-484, mmu-miR-329-3p, mmu-miR-539-5p, mmu-miR-677-5p, mmu-miR-503-5p, mmu-miR-3075-5p, mmu-miR-127-5p, mmu-miR-323-5p, mmu-miR-3100-3p, mmu-miR-330-5p, mmu-miR-27a-3p, mmu-miR-3064-5p, mmu-miR-3082-5p, mmu-miR-882, mmu-miR-185-5p, mmu-miR-211-5p, mmu-miR-1264-3p, mmu-miR-339-5p, mmu-miR-688, mmu-miR-16-5p, mmu-miR-683, mmu-miR-291a-3p, mmu-miR-467g, mmu-miR-741-3p, mmu-miR-878-3p,
mmu-miR-696, mmu-miR-3078-5p, mmu-miR-351-5p, mmu-miR-292a-5p, mmu-miR-466d-3p, mmu-miR-124-3p, mmu-miR-195a-5p, mmu-miR-466i-3p, mmu-miR-410-3p, mmu-miR-98-5p, mmu-miR-20a-5p, mmu-miR-3572-3p, mmu-miR-200b-3p, mmu-miR-212-3p, mmu-let-7g-5p, mmu-miR-717, mmu-miR-665-3p, mmu-miR-764-3p, mmu-miR-1194, mmu-miR-345-3p, mmu-miR-669n, mmu-miR-883a-3p, mmu-let-7e-5p, mmu-miR-490-3p, mmu-miR-297b-3p,
mmu-miR-5114, mmu-miR-692, mmu-miR-574-5p, mmu-miR-301b-3p, mmu-miR-466a-3p, mmu-miR-721, mmu-miR-34b-5p, mmu-miR-297c-5p, mmu-miR-592-5p, mmu-miR-216a-5p, mmu-miR-150-5p, mmu-miR-3970, mmu-miR-224-5p, mmu-miR-3057-5p, mmu-miR-669c-5p, mmu-miR-130a-3p, mmu-miR-9-5p, mmu-miR-3110-5p, mmu-miR-466f-5p, mmu-miR-199b-3p, mmu-miR-466a-5p, mmu-miR-363-5p, mmu-miR-466o-3p, mmu-miR-669f-3p, mmu-miR-153-3p,
mmu-miR-1187, mmu-miR-340-5p, mmu-miR-3105-5p, mmu-miR-204-5p, mmu-miR-26b-5p, mmu-miR-411-5p, mmu-miR-15a-5p, mmu-miR-5103, mmu-miR-10a-5p, mmu-miR-125b-5p, mmu-miR-672-3p, mmu-miR-34a-5p, mmu-miR-5125, mmu-miR-541-5p, mmu-miR-1955-3p, mmu-miR-448-5p, mmu-miR-3069-5p, mmu-miR-1928, mmu-miR-291b-5p, mmu-miR-193a-3p, mmu-miR-344g-3p, mmu-miR-1892, mmu-miR-876-5p, mmu-miR-297b-5p, mmu-miR-706,
mmu-miR-7013-3p, mmu-miR-466q, mmu-miR-99b-5p, mmu-miR-546, mmu-miR-376c-3p, mmu-miR-298-5p, mmu-miR-1188-5p, mmu-miR-10b-5p, mmu-miR-1a-3p, mmu-miR-3473c, mmu-miR-5127, mmu-miR-3473a, mmu-let-7i-5p, mmu-miR-1930-5p, mmu-miR-19b-3p, mmu-miR-3085-3p, mmu-miR-291a-5p, mmu-miR-23a-3p, mmu-miR-5101, mmu-miR-1967, mmu-miR-326-3p, mmu-miR-328-3p, mmu-miR-1191a, mmu-miR-511-3p, mmu-miR-1971,
mmu-miR-3109-3p, mmu-miR-26a-5p, mmu-miR-466i-5p, mmu-miR-466m-3p, mmu-miR-449a-5p, mmu-miR-466f-3p, mmu-miR-132-3p, mmu-miR-3064-3p, mmu-miR-669c-3p, mmu-miR-329-5p, mmu-miR-466p-5p, mmu-miR-5133, mmu-miR-466e-3p, mmu-miR-7b-5p, mmu-miR-582-5p, mmu-miR-3089-5p, mmu-miR-654-3p, mmu-miR-3471, mmu-miR-874-3p, mmu-miR-434-3p, mmu-miR-3106-5p, mmu-miR-139-5p, mmu-miR-590-3p, mmu-miR-879-5p, mmu-miR-1193-5p,
mmu-miR-466h-3p, mmu-miR-1843a-3p, mmu-miR-1199-5p, mmu-miR-542-3p, mmu-miR-335-3p, mmu-miR-411-3p, mmu-miR-125a-5p, mmu-miR-3470a, mmu-miR-186-5p, mmu-miR-301a-3p, mmu-miR-1946a, mmu-miR-466n-3p, mmu-miR-3087-3p, mmu-miR-467f, mmu-miR-7234-5p, mmu-miR-370-3p, mmu-miR-485-5p, mmu-miR-3074-5p, mmu-miR-129-5p, mmu-miR-34c-5p, mmu-miR-493-3p, mmu-miR-302a-3p, mmu-miR-136-5p, mmu-miR-302d-3p, mmu-miR-29c-3p,
mmu-miR-294-3p, mmu-miR-299a-3p, mmu-miR-466e-5p, mmu-miR-3470b, mmu-miR-379-5p, mmu-miR-7214-5p, mmu-miR-532-5p, mmu-miR-875-3p, mmu-miR-129-1-3p, mmu-miR-19a-3p, mmu-miR-1981-5p, mmu-miR-22-3p, mmu-miR-3097-3p, mmu-miR-362-3p, mmu-miR-297a-5p, mmu-miR-760-5p, mmu-miR-489-3p, mmu-miR-669m-3p, mmu-miR-871-5p, mmu-miR-24-3p, mmu-miR-290a-5p, mmu-miR-466l-5p, mmu-miR-362-5p, mmu-miR-3965, mmu-miR-5120,
mmu-miR-3066-5p, mmu-miR-343, mmu-miR-1839-5p, mmu-miR-188-5p, mmu-miR-709, mmu-miR-667-3p, mmu-miR-17-5p, mmu-miR-193b-3p, mmu-miR-322-5p, mmu-miR-770-3p, mmu-miR-3103-3p, mmu-miR-300-3p, mmu-miR-3090-3p, mmu-miR-145a-5p, mmu-miR-470-5p, mmu-let-7a-5p, mmu-miR-142a-5p, mmu-miR-669o-5p, mmu-miR-466f, mmu-miR-1943-5p, mmu-miR-675-3p, mmu-let-7c-5p, mmu-miR-1907, mmu-miR-3102-3p, mmu-miR-302c-3p,
mmu-miR-1843a-5p, mmu-miR-29a-3p, mmu-miR-216b-5p, mmu-miR-30e-5p, mmu-miR-760-3p, mmu-miR-1961, mmu-miR-511-5p, mmu-miR-690, mmu-miR-713, mmu-miR-1896, mmu-miR-302b-3p, mmu-let-7b-5p, mmu-miR-703, mmu-miR-29b-3p, mmu-miR-495-3p, mmu-miR-804, mmu-miR-1983, mmu-miR-3065-5p, mmu-miR-377-3p, mmu-miR-135a-5p, mmu-miR-3475-3p, mmu-miR-342-3p, mmu-miR-1192, mmu-miR-466d-5p, mmu-miR-214-3p,
mmu-miR-199a-3p, mmu-miR-666-3p, mmu-miR-449b, mmu-miR-680, mmu-miR-3102-5p, mmu-miR-3964, mmu-miR-1962, mmu-miR-425-5p, mmu-miR-222-3p
